# nuclease activity

Organism: Gallus gallus
Source: Gene Ontology annotations
Aspect: molecular function
Evidence codes: IEA electronic annotation; ISS sequence or structural similarity

Catalysis of the cleavage of ester linkages within nucleic acids.

Genes annotated directly (2):
- DDX1 (DEAD-box helicase 1): enables, IEA; ISS
- DNA2 (DNA replication helicase/nuclease 2): enables, IEA; ISS

Genes annotated directly: enables, IEA (92):
A0A8V0YK73 A0A8V1AAV0 A0A8V1AI46 A0A8V0YA94 A0A8V0WZG9 A0A8V0X0A7 A0A8V0XSC3 ZC3H12A LOC770705 LOC107055329 A0A8V0YL38 A0A8V0X900 A0A8V0Y9X3 A0A3Q2U0F1 A0A8V0Y419 A0A8V0YEQ8 A0A8V0YQY6 A0A8V0YJC3 A0A3Q3A7P9 LOC107052718 A0A8V1ABY7 A0A8V0YLW0 A0A8V0YHQ2 DFFB DNASE1L2
A0A8V0YC97 A0A8V0XSX5 A0A8V0X712 GEN1 LOC112530482 A0A8V0Y8W2 USB1 LOC121109412 A0A8V0ZP17 A0A8V0YBT5 A0A8V0YG67 A0A8V0YER3 A0A8V0XUQ8 A0A8V0XUB8 A0A8V0XM72 A0A8V0YIQ4 DNASE1 A0A8V0YBX1 A0A8V0YIS7 MRE11 A0A8V0XIR6 A0A8V0YNI9 A0A8V0YHB8 A0A8V0YN99 A0A8V0YBU9
A0A8V0YK31 A0A8V0YET1 A0A8V0YGL4 A0A8V0X9I4 A0A3Q2UC66 FAN1 A0A8V0YLT9 A0A8V0YBF1 A0A8V0YLS2 A0A8V0YDQ5 A0A8V0Y8C3 A0A8V0YEU7 A0A8V0YNX5 RNASEH1 A0A8V0XT67 FEN1 A0A8V0Y5Q5 LOC124417894 EXO1 A0A8V0XDV3 ERCC5 A0A8V0YLZ0 A0A3Q2UIC2 A0A8V0XBZ3 A0A8V0YEY6
A0A8V0Y547 A0A8V0XRP6 A0A8V0YIX1 A0A8V0XFW7 A0A8V0YE32 A0A8V0YAC2 A0A3Q2UPW6 LOC121107320 PLSCR1 A0A8V0Y6P3 A0A8V0XZV9 A0A8V0XW86 A0A8V0XVL7 DNASE1L3 A0A8V0YBS6 A0A8V0ZV91 A0A8V0ZUX4

Further genes annotated to more specific terms (150):
A0A8V0X4S9, A0A8V0X6Y3, A0A8V0X8N3, A0A8V0XJ57, A0A8V0XJ92, A0A8V0XNF0, A0A8V0XUS9, A0A8V0Y0T7, A0A8V0Y990, A0A8V0Y9Z3, A0A8V0YA78, A0A8V0YFA1, A0A8V0YHQ8, A0A8V0YKF4, A0A8V0YKI3, A0A8V0YQW0, A0A8V0Z880, A0A8V0ZIJ1, A0A8V1A2Z1, A0A8V1A9M9, AEN, AGO2, AGO3, AGO4, ALKBH1,
ANKZF1, APLF, ASTE1, CNOT1, CNOT6, CNOT6L, CNOT7, CNOT8, CPSF3, DBR1, DCLRE1A, DCLRE1B, DCLRE1C, DCP2, DICER1, DIS3, DIS3L, DIS3L2, DNASE2B, DROSHA, ELAC2, EME1, EME2, ENDOG, ENDOU,
ENDOUL, ENDOV, ENPP1, ENPP2, ENPP3, ERCC4, ERI1, ERI2, ERI3, ERN1, ERN2, EXD1, EXD2, EXD3, EXOG, EXOSC10, FASTKD5, HELZ2, INTS11, ISG20L2, LACTB2, LAS1L, LOC121108214, LOC121110417, LOC424727,
MARF1, MGME1, MRPL44, MYG1, N4BP1, N4BP2, NEIL1, NEIL2, NEIL3, NME5, NME7, NME8, NOB1, NOCT, NTHL1, NUDT12, OGG1, P81476, PAN2, PAN3, PARN, PDE12, PIWIL1, PLD3, PLD4,
PLD6, PMS1, PMS2, PNLDC1, PNPT1, POLB, POLE, POLG, POLRMT, POP1, POP4, PRORP, RAD50, RAD51C, RAD9A, RAD9B, RAG1, RBBP8, REXO1, REXO2, REXO4, REXO5, RNASE6, RNASEK, RNASEL,
RNaseP_nuc, RNASET2, RNase_MRP, RPP25, RPP38, RPS3, RSFR, SMG6, SPO11, SUPV3L1, SWT1, TATDN1, TOE1, TSEN2, TSNAX, WRN, XRCC3, XRCC5, XRCC6, XRN1, XRN2, ZC3H12B, ZC3H12C, ZC3H12D, ZRANB3

Identifier: GO:0004518
Parent terms: is a catalytic activity, acting on a nucleic acid
Child terms with annotated genes: endonuclease activity (185); exonuclease activity (64); DNA nuclease activity (60); RNA nuclease activity (177)
